convergent extension involved in organogenesis
Homo sapiens, miEAA, miRPathDB GO Biological process mature

microRNAs (1):
hsa-miR-26a-5p
